KIF3C (Homo sapiens): relations recorded in MSigDB transcription factor motif sets

KIF3C has its expression controlled by ELF1; GATA1; GTF3A; HNF1A; LEF1; PAX4; TCF3; TFAP4; ZIC1.